biological process (GO:0008150)
Mus musculus, miEAA, GO Annotations indirect mature

microRNAs (610):
mmu-let-7a-5p, mmu-let-7b-5p, mmu-let-7c-5p, mmu-let-7d-5p, mmu-let-7e-5p, mmu-let-7f-5p, mmu-let-7g-5p, mmu-let-7i-5p, mmu-miR-100-3p, mmu-miR-101a-3p, mmu-miR-101b-3p, mmu-miR-101c, mmu-miR-103-3p, mmu-miR-105, mmu-miR-106a-5p, mmu-miR-106b-5p, mmu-miR-107-3p, mmu-miR-10a-5p, mmu-miR-10b-5p, mmu-miR-1187, mmu-miR-1188-5p, mmu-miR-1190, mmu-miR-1191a, mmu-miR-1192, mmu-miR-1193-5p,
mmu-miR-1194, mmu-miR-1195, mmu-miR-1197-3p, mmu-miR-1198-5p, mmu-miR-1199-5p, mmu-miR-122-5p, mmu-miR-1224-5p, mmu-miR-124-3p, mmu-miR-1251-5p, mmu-miR-125a-3p, mmu-miR-125a-5p, mmu-miR-125b-2-3p, mmu-miR-125b-5p, mmu-miR-1264-3p, mmu-miR-1264-5p, mmu-miR-126a-5p, mmu-miR-127-3p, mmu-miR-128-3p, mmu-miR-129-1-3p, mmu-miR-129-2-3p, mmu-miR-129-5p, mmu-miR-1298-5p, mmu-miR-1306-5p, mmu-miR-130a-3p, mmu-miR-130b-3p,
mmu-miR-132-3p, mmu-miR-135a-5p, mmu-miR-135b-5p, mmu-miR-136-5p, mmu-miR-137-3p, mmu-miR-138-5p, mmu-miR-139-5p, mmu-miR-140-5p, mmu-miR-141-3p, mmu-miR-142a-5p, mmu-miR-143-3p, mmu-miR-144-3p, mmu-miR-145a-5p, mmu-miR-146a-3p, mmu-miR-148a-3p, mmu-miR-148b-3p, mmu-miR-149-5p, mmu-miR-150-5p, mmu-miR-151-3p, mmu-miR-152-3p, mmu-miR-153-3p, mmu-miR-154-5p, mmu-miR-155-5p, mmu-miR-15a-5p, mmu-miR-15b-5p,
mmu-miR-16-5p, mmu-miR-17-5p, mmu-miR-181a-5p, mmu-miR-181b-5p, mmu-miR-181c-5p, mmu-miR-181d-5p, mmu-miR-183-5p, mmu-miR-1839-5p, mmu-miR-1843a-5p, mmu-miR-185-5p, mmu-miR-186-5p, mmu-miR-188-3p, mmu-miR-188-5p, mmu-miR-1892, mmu-miR-1894-5p, mmu-miR-1896, mmu-miR-1897-3p, mmu-miR-1897-5p, mmu-miR-1900, mmu-miR-1901, mmu-miR-1903, mmu-miR-1906, mmu-miR-1907, mmu-miR-190a-5p, mmu-miR-190b-5p,
mmu-miR-1912-3p, mmu-miR-192-5p, mmu-miR-1927, mmu-miR-1928, mmu-miR-1929-5p, mmu-miR-1930-5p, mmu-miR-1931, mmu-miR-1933-3p, mmu-miR-1933-5p, mmu-miR-1934-5p, mmu-miR-1936, mmu-miR-1938, mmu-miR-194-5p, mmu-miR-1941-3p, mmu-miR-1942, mmu-miR-1943-5p, mmu-miR-1946a, mmu-miR-1946b, mmu-miR-1948-3p, mmu-miR-1949, mmu-miR-1950, mmu-miR-1951, mmu-miR-1952, mmu-miR-1953, mmu-miR-1954,
mmu-miR-1955-3p, mmu-miR-1955-5p, mmu-miR-1956, mmu-miR-1958, mmu-miR-195a-5p, mmu-miR-1960, mmu-miR-1961, mmu-miR-1964-5p, mmu-miR-1966-5p, mmu-miR-1967, mmu-miR-1968-5p, mmu-miR-1969, mmu-miR-196a-5p, mmu-miR-196b-5p, mmu-miR-1970, mmu-miR-1971, mmu-miR-1981-5p, mmu-miR-1983, mmu-miR-199a-3p, mmu-miR-199a-5p, mmu-miR-199b-3p, mmu-miR-19a-3p, mmu-miR-19b-3p, mmu-miR-1a-3p, mmu-miR-1b-3p,
mmu-miR-1b-5p, mmu-miR-200a-3p, mmu-miR-200b-3p, mmu-miR-200c-3p, mmu-miR-201-5p, mmu-miR-202-3p, mmu-miR-202-5p, mmu-miR-203-3p, mmu-miR-204-5p, mmu-miR-205-5p, mmu-miR-206-3p, mmu-miR-207, mmu-miR-208a-3p, mmu-miR-208a-5p, mmu-miR-208b-3p, mmu-miR-20a-5p, mmu-miR-20b-5p, mmu-miR-210-3p, mmu-miR-211-5p, mmu-miR-212-3p, mmu-miR-212-5p, mmu-miR-2136, mmu-miR-214-3p, mmu-miR-215-5p, mmu-miR-216b-5p,
mmu-miR-2183, mmu-miR-22-3p, mmu-miR-221-3p, mmu-miR-222-3p, mmu-miR-223-3p, mmu-miR-224-5p, mmu-miR-23a-3p, mmu-miR-23b-3p, mmu-miR-24-3p, mmu-miR-25-3p, mmu-miR-26a-5p, mmu-miR-26b-5p, mmu-miR-27a-3p, mmu-miR-27b-3p, mmu-miR-28b, mmu-miR-28c, mmu-miR-290a-3p, mmu-miR-290a-5p, mmu-miR-291a-3p, mmu-miR-291a-5p, mmu-miR-291b-3p, mmu-miR-291b-5p, mmu-miR-292a-3p, mmu-miR-292a-5p, mmu-miR-292b-5p,
mmu-miR-294-3p, mmu-miR-294-5p, mmu-miR-295-3p, mmu-miR-295-5p, mmu-miR-296-5p, mmu-miR-297a-3p, mmu-miR-297a-5p, mmu-miR-297b-3p, mmu-miR-297b-5p, mmu-miR-297c-3p, mmu-miR-297c-5p, mmu-miR-298-5p, mmu-miR-299a-3p, mmu-miR-29a-3p, mmu-miR-29b-3p, mmu-miR-29c-3p, mmu-miR-300-3p, mmu-miR-301a-3p, mmu-miR-301b-3p, mmu-miR-302a-3p, mmu-miR-302b-3p, mmu-miR-302c-3p, mmu-miR-302d-3p, mmu-miR-3057-3p, mmu-miR-3057-5p,
mmu-miR-3058-5p, mmu-miR-3059-5p, mmu-miR-3060-3p, mmu-miR-3062-5p, mmu-miR-3064-5p, mmu-miR-3065-5p, mmu-miR-3066-5p, mmu-miR-3067-5p, mmu-miR-3068-5p, mmu-miR-3070-2-3p, mmu-miR-3070-3p, mmu-miR-3071-5p, mmu-miR-3072-3p, mmu-miR-3073a-5p, mmu-miR-3074-1-3p, mmu-miR-3074-2-3p, mmu-miR-3074-5p, mmu-miR-3075-5p, mmu-miR-3076-5p, mmu-miR-3077-3p, mmu-miR-3078-5p, mmu-miR-3079-3p, mmu-miR-3079-5p, mmu-miR-3082-3p, mmu-miR-3082-5p,
mmu-miR-3083-5p, mmu-miR-3085-3p, mmu-miR-3086-3p, mmu-miR-3086-5p, mmu-miR-3087-3p, mmu-miR-3088-3p, mmu-miR-3089-5p, mmu-miR-3090-3p, mmu-miR-3092-3p, mmu-miR-3093-3p, mmu-miR-3093-5p, mmu-miR-3094-5p, mmu-miR-3095-3p, mmu-miR-3095-5p, mmu-miR-3097-3p, mmu-miR-3097-5p, mmu-miR-3098-5p, mmu-miR-3099-3p, mmu-miR-30a-5p, mmu-miR-30b-5p, mmu-miR-30c-5p, mmu-miR-30d-5p, mmu-miR-30e-5p, mmu-miR-3100-3p, mmu-miR-3100-5p,
mmu-miR-3102-3p, mmu-miR-3102-5p, mmu-miR-3103-3p, mmu-miR-3104-3p, mmu-miR-3104-5p, mmu-miR-3105-3p, mmu-miR-3105-5p, mmu-miR-3106-5p, mmu-miR-3108-5p, mmu-miR-3110-3p, mmu-miR-3110-5p, mmu-miR-3112-5p, mmu-miR-3113-5p, mmu-miR-32-5p, mmu-miR-320-3p, mmu-miR-320-5p, mmu-miR-322-5p, mmu-miR-323-3p, mmu-miR-323-5p, mmu-miR-324-3p, mmu-miR-325-3p, mmu-miR-326-3p, mmu-miR-327, mmu-miR-328-3p, mmu-miR-329-3p,
mmu-miR-33-5p, mmu-miR-330-5p, mmu-miR-331-3p, mmu-miR-335-3p, mmu-miR-335-5p, mmu-miR-337-3p, mmu-miR-338-3p, mmu-miR-338-5p, mmu-miR-339-5p, mmu-miR-340-5p, mmu-miR-342-3p, mmu-miR-343, mmu-miR-344-3p, mmu-miR-344b-3p, mmu-miR-344c-3p, mmu-miR-344d-3p, mmu-miR-344e-3p, mmu-miR-344f-3p, mmu-miR-344f-5p, mmu-miR-345-5p, mmu-miR-3470a, mmu-miR-3470b, mmu-miR-3471, mmu-miR-3472, mmu-miR-3473a,
mmu-miR-3473b, mmu-miR-3473c, mmu-miR-3473d, mmu-miR-3474, mmu-miR-34a-5p, mmu-miR-34b-5p, mmu-miR-34c-5p, mmu-miR-350-3p, mmu-miR-351-5p, mmu-miR-3552, mmu-miR-3572-3p, mmu-miR-361-5p, mmu-miR-362-3p, mmu-miR-362-5p, mmu-miR-363-3p, mmu-miR-363-5p, mmu-miR-365-3p, mmu-miR-367-3p, mmu-miR-369-3p, mmu-miR-374b-5p, mmu-miR-374c-5p, mmu-miR-376b-3p, mmu-miR-376c-3p, mmu-miR-377-3p, mmu-miR-378b,
mmu-miR-379-5p, mmu-miR-380-3p, mmu-miR-380-5p, mmu-miR-381-3p, mmu-miR-382-5p, mmu-miR-383-3p, mmu-miR-383-5p, mmu-miR-384-3p, mmu-miR-384-5p, mmu-miR-3961, mmu-miR-3962, mmu-miR-3963, mmu-miR-3964, mmu-miR-3967, mmu-miR-3968, mmu-miR-3969, mmu-miR-3970, mmu-miR-3971, mmu-miR-409-3p, mmu-miR-410-3p, mmu-miR-411-5p, mmu-miR-412-3p, mmu-miR-412-5p, mmu-miR-421-3p, mmu-miR-425-5p,
mmu-miR-429-3p, mmu-miR-431-5p, mmu-miR-432, mmu-miR-433-3p, mmu-miR-434-3p, mmu-miR-448-3p, mmu-miR-449a-5p, mmu-miR-449b, mmu-miR-449c-5p, mmu-miR-450b-3p, mmu-miR-450b-5p, mmu-miR-451a, mmu-miR-452-3p, mmu-miR-453, mmu-miR-455-3p, mmu-miR-463-3p, mmu-miR-465a-3p, mmu-miR-465a-5p, mmu-miR-465b-3p, mmu-miR-465b-5p, mmu-miR-465c-3p, mmu-miR-465c-5p, mmu-miR-466a-3p, mmu-miR-466a-5p, mmu-miR-466b-3p,
mmu-miR-466c-3p, mmu-miR-466d-3p, mmu-miR-466d-5p, mmu-miR-466e-3p, mmu-miR-466e-5p, mmu-miR-466f, mmu-miR-466f-3p, mmu-miR-466f-5p, mmu-miR-466g, mmu-miR-466h-3p, mmu-miR-466h-5p, mmu-miR-466i-3p, mmu-miR-466i-5p, mmu-miR-466j, mmu-miR-466k, mmu-miR-466l-3p, mmu-miR-466l-5p, mmu-miR-466m-3p, mmu-miR-466m-5p, mmu-miR-466n-3p, mmu-miR-466n-5p, mmu-miR-466o-3p, mmu-miR-466p-3p, mmu-miR-466p-5p, mmu-miR-466q,
mmu-miR-467a-5p, mmu-miR-467b-3p, mmu-miR-467b-5p, mmu-miR-467c-3p, mmu-miR-467c-5p, mmu-miR-467d-3p, mmu-miR-467d-5p, mmu-miR-467e-3p, mmu-miR-467e-5p, mmu-miR-467f, mmu-miR-467g, mmu-miR-467h, mmu-miR-470-5p, mmu-miR-486a-5p, mmu-miR-486b-5p, mmu-miR-489-3p, mmu-miR-490-3p, mmu-miR-490-5p, mmu-miR-491-5p, mmu-miR-493-3p, mmu-miR-495-3p, mmu-miR-497a-5p, mmu-miR-499-5p, mmu-miR-500-3p, mmu-miR-501-3p,
mmu-miR-503-5p, mmu-miR-5046, mmu-miR-505-3p, mmu-miR-509-5p, mmu-miR-5098, mmu-miR-5101, mmu-miR-5106, mmu-miR-5107-5p, mmu-miR-511-3p, mmu-miR-511-5p, mmu-miR-5110, mmu-miR-5113, mmu-miR-5114, mmu-miR-5116, mmu-miR-5118, mmu-miR-5119, mmu-miR-5120, mmu-miR-5121, mmu-miR-5123, mmu-miR-5124a, mmu-miR-5125, mmu-miR-5126, mmu-miR-5127, mmu-miR-5129-5p, mmu-miR-5130,
mmu-miR-5133, mmu-miR-5135, mmu-miR-532-3p, mmu-miR-532-5p, mmu-miR-539-3p, mmu-miR-539-5p, mmu-miR-540-3p, mmu-miR-541-5p, mmu-miR-542-3p, mmu-miR-543-3p, mmu-miR-544-5p, mmu-miR-546, mmu-miR-547-3p, mmu-miR-568, mmu-miR-574-5p, mmu-miR-582-3p, mmu-miR-590-3p, mmu-miR-592-5p, mmu-miR-599, mmu-miR-6356, mmu-miR-6407, mmu-miR-652-3p, mmu-miR-653-5p, mmu-miR-654-3p, mmu-miR-664-3p,
mmu-miR-665-3p, mmu-miR-666-3p, mmu-miR-667-3p, mmu-miR-669a-3-3p, mmu-miR-669a-3p, mmu-miR-669a-5p, mmu-miR-669b-5p, mmu-miR-669c-3p, mmu-miR-669c-5p, mmu-miR-669d-5p, mmu-miR-669e-5p, mmu-miR-669f-3p, mmu-miR-669f-5p, mmu-miR-669g, mmu-miR-669h-3p, mmu-miR-669i, mmu-miR-669j, mmu-miR-669k-3p, mmu-miR-669l-5p, mmu-miR-669m-3p, mmu-miR-669m-5p, mmu-miR-669n, mmu-miR-669o-3p, mmu-miR-669p-3p, mmu-miR-669p-5p,
mmu-miR-670-5p, mmu-miR-671-5p, mmu-miR-673-5p, mmu-miR-674-5p, mmu-miR-675-3p, mmu-miR-676-5p, mmu-miR-677-5p, mmu-miR-679-3p, mmu-miR-681, mmu-miR-682, mmu-miR-683, mmu-miR-686, mmu-miR-690, mmu-miR-6901-3p, mmu-miR-691, mmu-miR-6913-3p, mmu-miR-692, mmu-miR-693-3p, mmu-miR-693-5p, mmu-miR-694, mmu-miR-695, mmu-miR-6951-3p, mmu-miR-6955-3p, mmu-miR-696, mmu-miR-697,
mmu-miR-7013-3p, mmu-miR-702-3p, mmu-miR-7028-3p, mmu-miR-703, mmu-miR-705, mmu-miR-706, mmu-miR-7078-3p, mmu-miR-7085-3p, mmu-miR-709, mmu-miR-710, mmu-miR-711, mmu-miR-7116-3p, mmu-miR-712-5p, mmu-miR-713, mmu-miR-717, mmu-miR-721, mmu-miR-7213-3p, mmu-miR-7231-3p, mmu-miR-741-3p, mmu-miR-742-3p, mmu-miR-743a-3p, mmu-miR-743b-3p, mmu-miR-758-3p, mmu-miR-759, mmu-miR-760-3p,
mmu-miR-760-5p, mmu-miR-761, mmu-miR-762, mmu-miR-763, mmu-miR-764-5p, mmu-miR-767, mmu-miR-770-3p, mmu-miR-770-5p, mmu-miR-7a-5p, mmu-miR-7b-5p, mmu-miR-802-5p, mmu-miR-804, mmu-miR-871-5p, mmu-miR-872-3p, mmu-miR-872-5p, mmu-miR-873a-5p, mmu-miR-875-3p, mmu-miR-875-5p, mmu-miR-876-3p, mmu-miR-876-5p, mmu-miR-878-3p, mmu-miR-878-5p, mmu-miR-879-5p, mmu-miR-880-3p, mmu-miR-881-3p,
mmu-miR-882, mmu-miR-883a-3p, mmu-miR-883a-5p, mmu-miR-883b-3p, mmu-miR-9-5p, mmu-miR-92a-3p, mmu-miR-92b-3p, mmu-miR-93-5p, mmu-miR-9768-3p, mmu-miR-98-5p
